# Carboplatin

Organism: Homo sapiens
Source: Enrichr library PhenGenI Association 2021
Set type: genes mapped to variants associated with a trait
Resource: https://www.ncbi.nlm.nih.gov/gap/phegeni

Genes (46):
AKAP13, AKNAD1, ANXA1, ATP5PBP3, C6orf15, CRYL1, CSMD1, FAM170A, FGD6, FLNB, GPR141, HCG22, HMGN1P30, HNRNPA1L3, IFNLR1, JRKL-AS1, KAZN, KRT18P21, LILRB4, LINC00906, LINC02911, LOC102723507, LRIG1, LRRC8B, MIR3145,
NBAS, NHSL1-AS1, PDE1A, PDE3A, PGAM4P2, PRR16, PRTG, QDPR, RARS1, RNA5SP347, RNU6ATAC, RORB, RPS10P14, RPS7P6, RSL24D1P11, RXRA, SLC25A1P5, SPEF2, ULK3, WWC1, XRCC2
